# atp-2

Organism: Caenorhabditis elegans
Source: WormEnrichr library PPI Hubs BioGRID 2018
Set type: interaction partners of the named gene

Genes (12):
- aap-1 (SH2 domain-containing protein)
- aqp-2 (Aquaporin-9)
- atz-1 (Protein atz-1)
- ctsa-1.2 (Serine carboxypeptidase ctsa-1.2)
- daf-4 (Cell surface receptor daf-4;Serine/threonine-protein kinase receptor;receptor protein serine/threonine kinase)
- dnc-2 (putative dynactin subunit 2)
- ech-2 (Enoyl-CoA hydratase domain-containing protein 3, mitochondrial)
- kel-8 (BACK domain-containing protein;BTB domain-containing protein;Kelch-like protein 8)
- rpsa-1 (Small ribosomal subunit protein uS2)
- ruvb-1 (RuvB-like 1)
- ttx-1 (Homeobox protein ttx-1)
- vps-39 (CNH domain-containing protein;Vacuolar protein sorting-associated protein 39 homolog)
